Pus cell, Undefined
Mus musculus, CellMarker 2.0

Papers: Resolving Cell Fate Decisions during Somatic Cell Reprogramming by Single-Cell RNA-Seq. Molecular cell 2019 (PMID 30772174)
Tissue: Undefined
Condition: normal

Marker genes (2):
- Sall4 (spalt like transcription factor 4): experiment (PMID 30772174)
- Zfp42 (zinc finger protein 42): experiment (PMID 30772174)
